sno(s)RNA-containing ribonucleoprotein complex
Canis lupus familiaris, Gene Ontology annotations

A ribonucleoprotein complex that contains an RNA molecule of the snoRNA family and associated proteins. Many are involved in a step of processing of rRNA molecules: cleavage, 2'-O-methylation, or pseudouridylation, but other RNA types can be targets as well. The majority fall into one of two classes, box C/D type or box H/ACA type, which are conserved across eukaryotes and archaea. Other members include the telomerase RNA and the ribonuclease MRP RNA.

Identifier: GO:0005732
Parent terms: is a ribonucleoprotein complex
Child terms with annotated genes: ribonuclease MRP complex (11); box H/ACA RNP complex (3); box C/D RNP complex (7)
Aspect: cellular component
Evidence codes: IBA biological aspect of ancestor; IEA electronic annotation

Genes annotated directly (5):
- NOP56 (NOP56 ribonucleoprotein): part of, IEA
- NAF1 (nuclear assembly factor 1 ribonucleoprotein): part of, IEA; IBA
- MPHOSPH10 (M-phase phosphoprotein 10): part of, IEA
- LSM6 (LSM6 homolog, U6 small nuclear RNA and mRNA degradation associated): part of, IBA; IEA
- NOP58 (NOP58 ribonucleoprotein): part of, IEA

Further genes annotated to more specific terms (19):
RRP9 RPP30 NHP2 RMP64 DKC1 LOC609886 RPP40 FBL RPP25 FBLL1 POP4 POP1 RPP38 POP7 RNase_MRP NOP10 LOC119877638 POP5 LOC486757
